Gene set: negative regulation of JAK-STAT cascade (GO:0046426)
Species: Drosophila melanogaster
Database: FlyEnrichr library GO Biological Process 2018
Set type: genes annotated to a Gene Ontology biological process

Genes (14):
- Ptp61F (Protein tyrosine phosphatase 61F)
- peb (pebbled)
- lig (lingerer)
- Socs44A (Suppressor of Cytokine Signaling at 44A)
- Su(var)2-10 (Suppressor of variegation 2-10)
- Socs36E (Suppressor of cytokine signaling at 36E)
- wdp (windpipe)
- et (eye transformer)
- E(bx) (Enhancer of bithorax)
- Diedel (diedel)
- ken (ken and barbie)
- CG30423 (uncharacterized protein)
- apt (apontic)
- pzg (putzig)
